lipoprotein metabolic process
Danio rerio, Gene Ontology annotations

The chemical reactions and pathways involving any conjugated, water-soluble protein in which the covalently attached nonprotein group consists of a lipid or lipids.

Identifier: GO:0042157
Synonyms: lipoprotein metabolism
Parent terms: is a protein metabolic process
Child terms with annotated genes: lipoprotein biosynthetic process (15); lipoprotein catabolic process (4)
Aspect: biological process
Evidence codes: IEA electronic annotation

Genes annotated directly: involved in, IEA (17):
afp4b, apoa1a, apoa1b, apoa4a, apoa4b.2, apoc1, apoeb, apol, apol1, apold1a, apold1b, si:cabz01007807.1, si:ch211-217i17.1, si:ch211-285c6.2, si:ch211-285c6.3, si:ch73-122k23.1, si:dkey-192d15.2

Further genes annotated to more specific terms (18):
notum1b, zdhhc3a, zdhhc11, zdhhc16a, notum2, zdhhc7, zdhhc2, zdhhc8b, zdhhc12a, mboat4, porcn, notum1a, zdhhc9, nmt2, apoc2, zdhhc12b, selenok, zdhhc21
